Organism: Sus scrofa
Source: miEAA, miRBase Seed family mature

microRNAs (1):
- ssc-miR-31

microRNA set: GGCAAGA
